# rna polymerase ii transcription coactivator activity

Organism: Homo sapiens
Source: Harmonizome dataset GO Molecular Function Annotations 2015
Set type: molecular function

Interacting selectively and non-covalently with an RNA polymerase II (RNAP II) regulatory transcription factor and also with the RNAP II basal transcription machinery in order to increase the frequency, rate or extent of transcription. Cofactors generally do not bind DNA, but rather mediate protein-protein interactions between activating transcription factors and the basal RNAP II transcription machinery. (Gene Ontology, GO_0001105)

Genes (23):
ANKRD1, CREBBP, HIPK2, ISL1, JADE1, MEF2A, NCOA1, NEUROD1, PITX2, POU1F1, POU3F1, POU3F2, SMARCA2, SMARCA4, SOX11, SOX12, SOX4, TBX20, TFAP2A, TFAP2B, WBP2, WWOX, ZFPM2

Link: http://amigo.geneontology.org/amigo/term/GO:0001105
